# guard cell morphogenesis

Organism: Arabidopsis thaliana
Source: Gene Ontology annotations
Aspect: biological process
Evidence codes: IGI genetic interaction

Generation and organization of the polarized cell that is capable of turgor driven movement.

Genes annotated directly (2):
- GAUT10 (galacturonosyltransferase 10): acts upstream of or within, IGI with GAUT11 PMID:34890462
- GAUT11 (galacturonosyltransferase 11): acts upstream of or within, IGI with GAUT10 PMID:34890462

Identifier: GO:0010442
Synonyms: guard cell morphogenesis during differentiation
Parent terms: is a cell morphogenesis; is a post-embryonic plant morphogenesis; part of guard cell development
